# penicillin g

Organism: Homo sapiens
Source: DSigDB
Evidence: PubChem bioassay activity

Targets (1):
- DRD2 (dopamine receptor D2)
